Organism: Homo sapiens
Source: ChEA3 tissue library, retina
Content: genes co-expressed with the factor in samples of this tissue

Co-expressed genes (299):
CLCN3, ZNF136, CRX, ZNF540, ZNF14, SEC62, NRIP1, TRAPPC8, EPB41L5, CPE, NLK, ZNF30, HOOK1, TMX4, ARHGAP42, SERINC1, CCSAP, IMPG2, PDC, TPD52, ZNF271P, ZNF790, STX3, FSTL5, LSM14A,
NDRG3, PCMTD2, ZNF880, SCAMP1, MTFR1, ZNF791, RASGRF2, ZNF780B, CPLX4, ZNF420, ZDBF2, WASF3, RP1, RNF170, RORA, MREG, ZNF181, RAB39B, UNC119, CADM1, FSD1L, UBL3, PNPLA8, DYRK1A, RHOT1,
TTC3P1, ARK2N, CADM2, NKIRAS1, LRRC8B, MYO3B, RBM11, TMED8, ANKRD12, FAM171B, AFTPH, PROM1, TTBK2, FAM8A1, TLK2, ZNF253, URI1, SV2B, ACSL6, KLHL15, LRIT3, MAOA, ZRANB1, MAP3K1, USP32,
RNF11, PPM1B, RBM18, RAB28, PNMA8A, GPR160, GKAP1, MTNAP1, BTBD8, AC025335.1, TAPT1, AKTIP, ZNF461, BBS2, CCDC181, MYNN, IFT88, ARL6, STX12, THAP5, NAPSB, PPP3R1, ZNF432, KAT2B, ZNF24,
PURB, APPBP2, TDRD7, DENND4A, CABP5, COX11, TSLIG2, LIG4, ATF7IP2, RP11-372E1.7, WI2-1896O14.1, ELOVL4, IGSF11, ZBTB6, KBTBD3, SVOP, YPEL2, SEC24B, ADCY1, PKIB, MPP4, ESCO1, TERF2IP, USP12, MINDY2,
ZNF808, MLF1, ACBD5, NDUFA5, ATP6V1B2, CLCN4, CTB-127M13.1, ZNF204P, ZBTB46, UNC13B, SYT1, TDH, SETD3, DENND5B, C18orf32, HSPA4L, CAMSAP1, FAM234B, DLG4, TARS3, AIPL1, RHPN2, MTMR9, GPATCH11, MORC3,
NR1D2, AC079922.2, ZBTB34, CNNM4, PJA2, ZNF875, SAXO6, RALGAPA1, GPM6B, MATCAP2, ZNF615, LHFPL3, XIAP, GSKIP, PRPSAP2, ZNF570, ZNF844, ZNF700, BBS7, EID2B, EPB41L2, SETDB2, RPGRIP1, SSX2IP, DOC2B,
BRWD1, CTD-2245F17.3, WDR17, GPBP1, CACNA1F, ARL13B, GUCA1B, CFAP43, PTPN13, ABCA4, PRKD3, PPM1A, PRKACB, ZNF491, JAK2, RMC1, ZNF625, AGTPBP1, SCAPER, SYP, SLC12A6, GRAMD1B, GET1, PLS1, RD3,
NBR1, BCAS2, FSBP, ARFGEF1, RABEP1, PLCXD2, SLU7, RP11-849F2.7, TMEM237, ARHGAP12, AGGF1, PDHX, GNAT2, TTC33, KLHDC1, HSDL1, EML5, PRPH2, CREBRF, ZNF418, SAMD7, GREM2, FBXL17, SYNJ1, USP16,
RAB18, CBLN1, ZDHHC2, CLPX, WDR7, SLC1A2, LRRC37BP1, ABHD17B, OXR1, WDR47, PDZPH1P, NXPH1, PPM1E, CCDC146, ZCCHC7, KIF3A, MOAP1, ACOX1, ZFP14, AKAP9, ANKRD46, KRT222, PPP2R2B, RP11-724O16.1, C1QL3,
SNHG33, TP53BP2, FRMPD1, BBS4, TIGD4, LRRC39, CYB5D1, CACNA2D4, ASH2LP1, WNK3, SLC9A6, ZNF544, RS1, TSPAN3, DCUN1D3, NEK4, CHRM4, ANO2, HS3ST3B1, CDHR1, PDE4DIP, SYDE2, STAG2, SLC30A9, ZNF709,
TRIM36, B3GAT2, CEP44, SLC17A5, SUZ12, LYST, ZNF516, ZNF699, RSBN1L, TRPC1, NAPB, SPATA6, LNP1, GUCY2D, ANP32E, ZNF555, KDM5B, FAM161A, CEP112, KCNV2, JMY, EXOC6, ANKRD33B, UBE2W

Transcription factor: ZNF569 (zinc finger protein 569)
